Hermansky-Pudlak syndrome 9
Rattus norvegicus, Rat Genome Database disease ontology annotations

A Hermansky-Pudlak syndrome that has material basis in homozygous mutation in the gene encoding palladin (BLOC1S6) on chromosome 15q21.

Identifier: DOID:0060547
Synonyms: HPS9
Parent terms: is a Hermansky-Pudlak syndrome
Evidence codes: ISO sequence orthology; ISS sequence or structural similarity

Genes annotated directly (1):
- Bloc1s6 (biogenesis of lysosomal organelles complex 1 subunit 6): ISO from OMIM; ISO from ClinVar PMID:10610180; ISS from MouseDO
